Gene set: mir372
Organism: Homo sapiens
Source: Harmonizome dataset GeneRIF Biological Term Annotations
Set type: biological term
Association: gene-biological term associations from literature-supported statements describing functions of genes
Measurement: association by literature curation
microRNA 372. microRNAs (miRNAs) are short (20-24 nt) non-coding RNAs that are involved in post-transcriptional regulation of gene expression in multicellular organisms by affecting both the stability and translation of mRNAs. miRNAs are transcribed by RNA polymerase II as part of capped and polyadenylated primary transcripts (pri-miRNAs) that can be either protein-coding or non-coding. The primary transcript is cleaved by the Drosha ribonuclease III enzyme to produce an approximately 70-nt stem-loop precursor miRNA (pre-miRNA), which is further cleaved by the cytoplasmic Dicer ribonuclease to generate the mature miRNA and antisense miRNA star (miRNA*) products. The mature miRNA is incorporated into a RNA-induced silencing complex (RISC), which recognizes target mRNAs through imperfect base pairing with the miRNA and most commonly results in translational inhibition or destabilization of the target mRNA. The RefSeq represents the predicted microRNA stem-loop. [provided by RefSeq, Sep 2009] (NCBI Entrez Gene Database, 442917)

Genes (8):
- ATAD2 (ATPase family AAA domain containing 2)
- CCNA1 (cyclin A1)
- CDC6 (cell division cycle 6)
- CDK2 (cyclin dependent kinase 2)
- CUL4B (cullin 4B)
- MIR372 (microRNA 372)
- SQSTM1 (sequestosome 1)
- YY1 (YY1 transcription factor)
